Doublecortin-like kinase 2 (DCLK2)
Therapeutic Target Database, literature-reported target

Gene: DCLK2
Synonyms: Serine/threonine-protein kinase DCLK2; Doublecortin-like and CAM kinase-like 2; Doublecortin domain-containing protein 3B; DCK2; DCDC3B; DCAMKL2; CaMK-like CREB regulatory kinase 2; CLICK2; CLICK-II; CL2
Class: Kinase
EC number: EC 2.7.11.1
Function: May play a role in the down-regulation of CRE-dependent gene activation probably by phosphorylation of the CREB coactivator CRTC2/TORC2 and the resulting retention of TORC2 in the cytoplasm. Protein kinase with a significantly reduced C(a2+)/CAM affinity and dependence compared to other members of the CaMK family.

Drugs by highest clinical status
Investigative: XMD8-92 (inhibitor)
